MGI Mammalian Phenotype Level 4 2024
Organism: Mus musculus
Source: Enrichr
Each entry lists genes associated with a phenotype.

## Abnormal Osteoid Morphology MP:0010924
Genes: Naca, Ibsp, Usp1, Islr, Fgf23, Phex

## Abnormal Otolithic Membrane Morphology MP:0002895
Genes: Scarb2, Myo6, Otog, Pcdh15, Espn, Slc26a4, Tecta

## Abnormal Outer Hair Cell Kinocilium Morphology MP:0011062
Genes: Grxcr2, Myo6, Cdh23, Osbpl2, Pcdh15, Cobl

## Abnormal Oval Cell Physiology MP:0010042
Genes: Ift88, Il6, Entpd5, Tnfrsf12a, Adamts7, Tnfrsf1a

## Abnormal pH Regulation MP:0004043
Genes: Sh3glb2, Slc9a9, Cul3, Slc4a10, Slc4a3, Atp7a, Atp6v1b1, Slc4a7

## Abnormal Paired-Pulse Inhibition MP:0004807
Genes: Cplx1, Cacna1a, Rims1, Rln3, Shank3, Stx1b, Agrn, Pcdh17

## Abnormal Palatine Bone Horizontal Plate Morphology MP:0004537
Genes: Foxc2, Foxf2, Irf6, Fgfr3, Fgfr2, Gli3

## Abnormal Pancreas Secretion MP:0002694
Genes: Gipr, Ift88, Vamp8, Cckar, Wfs1, Pax4, Sytl1, Slc26a6

## Abnormal Pancreatic Acinar Cell Zymogen Granule Morphology MP:0009160
Genes: Gnptab, Vamp8, Ppt2, Sc5d, AQP12A, Bhlha15, Atf4

## Abnormal Pancreatic Acinus Morphology MP:0009145
Genes: Rhbdf1, Pkd1, Ift88, Invs, Pgm3, Cys1, Atf4

## Abnormal Pancreatic Delta Cell Morphology MP:0005218
Genes: Cckbr, Arx, Sec61a1, Pdx1, Mnx1, Neurog3

## Abnormal Paradoxical Sleep Pattern MP:0012288
Genes: Mbnl2, Atp1a3, Nalcn, Sik3, Hcrt, Hcrtr2, Npsr1

## Abnormal Paraventricular Hypothalamic Nucleus Morphology MP:0008845
Genes: Arnt2, Tph2, Grn, Hap1, Tet1, Otp, Sim1

## Abnormal Parental Behavior MP:0002068
Genes: Selenop, Zeb1, Gabrb3, Sox1, Ptpra, Fosb, Myo7a, Cyp19a1

## Abnormal Parturition MP:0002907
Genes: Dnmt3a, Nr1h2, Srd5a1, Oxt, Rxfp1, Clock, Dll3, Ptgs1

## Abnormal Perineum Morphology MP:0003315
Genes: Sall4, Gpc3, Gata5, Plau, Sfn, Sp8, Lhfpl2, Fgfr2

## Abnormal Perineural Vascular Plexus Morphology MP:0012732
Genes: Adgra2, Zmiz1, Flt4, Pik3ca, Eng, Gne

## Abnormal Pharyngeal Arch Development MP:0010395
Genes: Mbd4, Ripply3, Hand1, Abi1, Ift122, Mafb

## Abnormal Pharyngeal Pouch Morphology MP:0006031
Genes: Tbx1, Ripply3, Pax9, Aldh1a2, Foxi3, Chrd

## Abnormal Photoreceptor Outer Segment Disc Membrane Morphology MP:0020813
Genes: Cerkl, Hsp90aa1, Reep6, Arl2bp, Prcd, Prph2, Eml1, Agpat3

## Abnormal Pineal Gland Morphology MP:0000632
Genes: Setd5, Brd2, Sh3pxd2a, Rpgrip1l, TP53BP2, MORC2, Chtop, Psph

## Abnormal Placenta Fetal Blood Space Morphology MP:0011526
Genes: Mir127, Ccdc134, Adamts3, Mecr, Myh9, Adm, Gcm1, Llgl2

## Abnormal Placenta Physiology MP:0010038
Genes: Stip1, THUMPD3-AS1, Nipbl, Adgrg6, Cdh1, Ssr3, Hdac8, Stox1

## Abnormal Plasma Cell Differentiation MP:0008099
Genes: Ighm, Prkcd, Siglecg, Blnk, Lpxn, Cd36, Nfkb2

## Abnormal Plasma Cell Morphology MP:0002439
Genes: Cebpb, Bcl2l11, Nfil3, Tnip1, Ptpn6, Jak1, Lat

## Abnormal Pluripotent Precursor Cell Morphology MP:0002399
Genes: Pcgf6, Mga, Cstf2, Arid1a, Hsd17b12, Pknox1, Pot1a

## Abnormal Pontine Nuclei Morphology MP:0020560
Genes: Usp14, Dcc, Tor1a, Kif2a, Ntn1, Adgrg1

## Abnormal pre-B Cell Morphology MP:0002403
Genes: Igll1, Vpreb1a, Wbp1l, Blnk, Btk, Pou2af1, Rag2

## Abnormal pre-Botzinger Complex Physiology MP:0010746
Genes: Robo3, Ndn, Ndufs4, Slc17a6, Dbx1, Kdm6b

## Abnormal Prechordal Plate Morphology MP:0004387
Genes: Zic2, Ovol2, Lias, Nodal, Hira, T

## Abnormal Primary Motor Cortex Morphology MP:0012448
Genes: Grn, Tubb2b, Vcp, Kcnq2, Chmp2b, Tubb2a, Tardbp

## Abnormal Prostaglandin Level MP:0009811
Genes: Hpgd, Pla2g10, Slco2a1, Ptger4, Alox5ap, Ptges

## Abnormal Pterygoid Bone Morphology MP:0004453
Genes: Zeb1, Dlx2, Dlx5, Foxf2, Fgfr1, Otx2

## Abnormal Pubis Morphology MP:0004506
Genes: Col1a1, Smpd3, Pdgfra, Eya1, Bmper, Sox9, Gli3

## Abnormal Pulmonary Acinus Morphology MP:0010911
Genes: Lox, Rab38, Nkx2-1, Rgn, Tcf21, Egfr, Fgfr2, Hoxa5

## Abnormal Pulmonary Alveolar Duct Morphology MP:0002271
Genes: Prdx6, Cux1, Hhip, Cyp1a2, Rarb, Tlr4

## Abnormal Pulmonary Alveolus Epithelium Morphology MP:0010898
Genes: Spag17, Bloc1s6, Pthlh, Rcn3, Sftpd, Cldn18, Egfr, Hnrnpa3

## Abnormal Pulmonary Alveolus Wall Morphology MP:0010903
Genes: Cebpa, Wwtr1, Socs1, Fut8, Rcn3, Rab38, Phf14, Slc2a10

## Abnormal Pulmonary Circulation MP:0002295
Genes: Gsn, Npr1, Fgf10, Nkx2-1, Gba1, Fbln5, Fgfr2

## Abnormal Pulmonary Trunk Morphology MP:0000486
Genes: Cited2, Prrx1, Actn2, Kat6a, Chd7, Fgf10, Mospd3

